# tetraspanin-enriched microdomain

Organism: Mus musculus
Source: Gene Ontology annotations
Aspect: cellular component
Evidence codes: IDA direct assay; IEA electronic annotation; ISO sequence orthology; ISS sequence or structural similarity

A pre-organized unit composed either of adhesion molecules (mainly integrins and members of the Ig superfamily), signaling receptors and/or enzyme-enriched plasma membrane domains that compartmentalizes cellular processes. Tetraspanin-enriched microdomains might be specially suited for the regulation of avidity of adhesion receptors and the compartmentalization of enzymatic activities.

Genes annotated directly (6):
- Cd81 (CD81 antigen): located in, ISS; IEA; ISO
- Pdpn (podoplanin): located in, ISS; ISO
- Scimp (SLP adaptor and CSK interacting membrane protein): located in, IEA; ISS; ISO
- Tspan14 (tetraspanin 14): located in, IDA PMID:23035126
- Tspan15 (tetraspanin 15): located in, IDA PMID:23035126
- Tspan33 (tetraspanin 33): located in, IDA PMID:23035126

Genes annotated directly: located in, IEA; ISO (4):
Samhd1 Tspan9 Gp6 Adam10

Identifier: GO:0097197
Synonyms: membrane tetraspanin-enriched microdomain; TEM
Parent terms: is a cellular anatomical structure; part of plasma membrane
